Organism: Homo sapiens
Source: ChEA3 tissue library, pancreas
Content: genes co-expressed with the factor in samples of this tissue

Co-expressed genes (300):
ZNF431 ZBTB8A CTD-2521M24.4 NEK5 AC156455.2 LRIG2 ZNF70 ZNF713 SLC36A2 MRPS17P1 MORN3 ATP1A4 ZNF26 ZNF273 SLC52A1 ZNF527 CYP1A2 GPR82 FAM227A RILPL1 ZNF765 ZNF891 PCBD2 POU5F1B ASGR1
PCDHGA8 ZNF850 NPFFR1 RP11-809N15.3 ZC3H8 ZNF665 TCF23 ZBTB25 SLC51A NANOG ZBTB8B ZNF557 MAPKAPK5 PSPN DFFB RRN3P1 GSDMA TVP23C CTC-281F24.3 ZNF814 PDZD7 LINC02210 RBM22P2 TMEM266 CEACAM22P
COLEC12 CRX ZNF383 TSPAN10 RHBG CCNB3P1 MEIOC ZNF726 LRRC2 EFCAB11 MAS1 PCDHB1 TAF8 RP11-15G8.1 ABHD1 DRAXIN SPATA33 TNFRSF9 ARSG RPLP0P2 RP11-111M22.2 ZNF969P C2orf92 ZNF154 ZNF793
MDM4 CFAP251 ZNF556 GPALPP1 CIMIP5 SAG AC016712.1 CTC-479C5.12 ZNF3 TRIM72 ZNF101 PAAF1 OR7D2 RSKR CDH7 AC073065.3 ZNF419 SUZ12P1 PINLYP TFAP4 KCTD19 AP4S1 ZNF490 ZNF660 TMEM105
CFAP97D1 CA14 SFXN2 RP11-386I23.1 SLC60A2 ZNF674 ZNF8 CFAP107 SCAI ACSF3 HYKK NUBPL CATSPER2 NCBP3 RP11-346I3.2 ZNF100 LRRC74B FCAR YAF2 COL28A1 ZNF440 C5AR2 ASB18 AP1M1 HMGB1P39
RP11-648O15.1 CTD-2369P2.10 LA16C-431H6.6 YWHAQP5 RP11-229P13.2 CORIN ZNF99 AC110926.4 OPHN1 CATSPERG SPATA17 FBXL20 TCEANC2 ZNF382 ZNF234 PDE6A CCDC150 USP49 ZNF7 HAMP ANKRD30B LRRC57 ZNF321P RFTN2 ZNF121
ARL17B DNAAF1 WNT9B TYW5 MED28 GLB1L3 ZNF283 IDO2 XPNPEP3 MOBP KIF6 HIF3A ZNF268 UNC13C ZNF506 GHR HERC2P5 SEPTIN7P2 PCDHA9 CCR4 CICP27 GSG1 KCNG4 ZNF169 ACTG1P9
ZNF587 HERC2P8 CFAP74 CEP76 TRIM73 CNKSR3 MYCBPAP XKR9 AC010886.2 TTC6 IGHVII-30-43 METTL2B C3orf62 DAND5 RPL32P3 RPS6KA5 MMS22L TRAPPC2 POU5F2 TSLIG3C RP3-499B10.3 VASH2 RP11-153I24.5 LCTL TSEN2
RP4-701O16.5 SCAND2P AC074141.3 NABP1 ZNF426 ZNF544 SLC35A3 ZFP42 CHFR MPV17L ZBTB3 ZNF430 ZNF716 H2BC26 SLC13A4 PCDHGA6 ABCD4 ZNF766 HINFP ZNF554 SCLY TRMT9B DNASE1 AF111168.1 C4orf36
CA5A GPR83 CTC-543D15.1 RP11-44M6.3 IZUMO2 CCL16 AGO3 SYT15 GK5 TMEM52B TMEM116 LYPD5 ANKS4B RP11-44D5.1 TYRO3 TIPE1 RAD54L2 SLC25A45 IL40 BNIP3P28 RP11-644F5.10 CTC-539A10.7 TFDP2 ZNF274 ZIM3
USHBP1 RP11-468E2.4 NKAP VWA5B1 ZNF320 GUSBP2 PCDH11X SLC16A10 VDAC1P8 GPR37L1 CCDC30 SLC1A6 ZNF250 DRC8 ADIPOQ WDR73 NPAP1 LGSN SALL4 RPP14 PTCD1 S100PBP ZNF761 ODF2L GABPB2
FBXO22 ZNF675 ETF1P2 ZNF789 TERB1 ASPA RP11-570L14.1 S1PR2 ZNF397 ORC4 ABHD18 ZFP14 MIPOL1 PRR3 BCAS4 MARVELD3 ARHGAP42P4 CEP89 ST3GAL2 EYS MYO18A EFHC1 ATP6V0D2 STAC2 IL12RB1

Transcription factor: ZNF714 (zinc finger protein 714)
